# Psychiatric symptom

Organism: Homo sapiens
Source: DisGeNET, all sources
Class: Sign or Symptom

Score below 0.1, mostly text-mined (95):
BDNF, HTT, KRT7, TAL1, SCLY, APOE, COMT, C9orf72, MAOA, PRNP, SGCE, ARSD, CRP, DRD3, FKBP5, FMR1, GRIN2B, NR3C1, OXTR, PSEN1, SLC6A4, TNF, LGI1, ADIPOQ, DISC1,
PINK1, PANK2, AKT1, ALAD, AVP, BST1, CSF2, CYP2D6, ACE, MTOR, NR5A1, GAD1, GFAP, GRIN1, GRM3, HCRT, HTR1A, HTR2A, IGFALS, LAMC2, MAPT, MIF, MTR, NOS1, NOS2,
NOTCH3, PIK3CA, PIK3CB, PIK3CD, PIK3CG, POMC, PPP2R2B, PTEN, CCL5, SLC6A3, SLC25A1, SLC22A2, SMN1, SMN2, SOD1, CDKL5, TBX1, TRD, TPI1, TRPC4, TRPC5, WFS1, PLA2G6, KLF7, HSD17B6,
XPR1, MTA2, ADAMTS2, CARTPT, TSHZ1, SLC20A2, CNTNAP2, ZNF354C, TREM2, SIAE, VPS35, RETN, SPX, ZBP1, LRRK2, TPH2, FAAH2, SMIM20, MIR451A, ECT

UMLS: C0233401
